# Other unspecified back disorders

Organism: Homo sapiens
Source: Enrichr library PheWeb 2019
Set type: genes mapped to variants associated with a trait
Resource: http://pheweb.sph.umich.edu/

Genes (22):
UCK2, BCL7C, ZC3H11D, XKR7, ACVR2A, PREP, NYX, MTRNR2L12, EREG, CSMD1, TENT5D, TBC1D5, CDH5, CRISPLD2, SS18, DHX35, DDX3X, TCF7L1, SLC10A7, STAB2, JAM2, CTBP2
